forebrain ventricular zone progenitor cell division
Gallus gallus, Gene Ontology annotations

The mitotic division of a basal progenitor giving rise to two neurons.

Identifier: GO:0021869
Parent terms: is a cell division; part of cell proliferation in forebrain
Child terms with annotated genes: ventricular zone neuroblast division (1)
Aspect: biological process
Evidence codes: IEA electronic annotation

Genes annotated directly (1):
- DIXDC1 (DIX domain containing 1): involved in, IEA

Further genes annotated to more specific terms (1):
DCT
